gamma-aminobutyric acid transmembrane transporter activity
Bos taurus, Gene Ontology annotations

Enables the transfer of gamma-aminobutyric acid from one side of a membrane to the other. Gamma-aminobutyric acid is 4-aminobutyrate (GABA).

Identifier: GO:0015185
Synonyms: 4-aminobutanoate transporter activity; 4-aminobutyrate transporter activity; GABA transporter activity
Parent terms: is a amino acid transmembrane transporter activity; is a carboxylic acid transmembrane transporter activity
Child terms with annotated genes: gamma-aminobutyric acid:sodium:chloride symporter activity (6); gamma-aminobutyric acid:proton antiporter activity (1)
Aspect: molecular function
Evidence codes: IEA electronic annotation; ISS sequence or structural similarity

Genes annotated directly (3):
- SLC6A1 (solute carrier family 6 member 1): enables, IEA
- SLC6A6 (solute carrier family 6 member 6): enables, IEA
- SLC7A14 (solute carrier family 7 member 14): enables, ISS

Further genes annotated to more specific terms (5):
- SLC6A11 (solute carrier family 6 member 11)
- SLC6A8 (solute carrier family 6 member 8)
- SLC6A12 (solute carrier family 6 member 12)
- SLC32A1 (solute carrier family 32 member 1)
- SLC6A13 (solute carrier family 6 member 13)
